EZH1 (Homo sapiens): relations recorded in curated interaction databases

EZH1 interacts with AEBP2 (IntAct/DIP/BioGRID) [PMID 20075857, 24981860, 27705803, 33961781]; ARGLU1 (BioGRID) [PMID 33961781]; BLVRA (IntAct/BioGRID) [PMID 27705803]; BRD2 (BioGRID) [PMID 31753913]; BUD13 (BioGRID) [PMID 33961781]; CACTIN (BioGRID) [PMID 33961781]; CCNDBP1 (IntAct) [PMID 31515488]; CDK11B (BioGRID) [PMID 33961781]; CDK12 (BioGRID) [PMID 33961781]; CHMP1A (BioGRID) [PMID 33961781]; CWC25 (BioGRID) [PMID 33961781]; DCAF13 (BioGRID) [PMID 33961781]; DDX46 (BioGRID) [PMID 33961781]; DHX16 (BioGRID) [PMID 33961781]; DHX38 (BioGRID) [PMID 33961781]; DIDO1 (BioGRID) [PMID 33961781]; E2F6 (BioGRID/HPRD) [PMID 16565076]; EED (BIND/IntAct/DIP/BioGRID/HPRD) [PMID 9566901, 9584197, 19026780, 19026781, 20075857, 20211142 and 5 more]; ELOA (BioGRID) [PMID 33961781]; EPOP (IntAct/BioGRID) [PMID 27705803, 33961781]; ESF1 (BioGRID) [PMID 33961781]; EZH2 (IntAct/DIP/BioGRID) [PMID 19026780, 19026781, 20075857, 24981860, 27634302, 30779601 and 3 more]; GATA4 (BioGRID) [PMID 22215809]; GTPBP4 (BioGRID) [PMID 33961781]; HABP4 (BioGRID) [PMID 33961781].
EZH1 interacts with HDAC2 (DIP) [PMID 20075857]; IK (BioGRID) [PMID 33961781]; INTS6 (BioGRID) [PMID 33961781]; JARID2 (IntAct/DIP/BioGRID) [PMID 20075857, 24981860, 27705803, 33961781]; LCOR (IntAct/BioGRID) [PMID 24981860, 27705803, 33961781]; LENG1 (BioGRID) [PMID 33961781]; LIN52 (BioGRID) [PMID 24981860]; MAP3K20 (BioGRID) [PMID 33961781]; MAP9 (BioGRID) [PMID 33961781]; MECP2 (BioGRID) [PMID 33961781]; MKRN2 (BioGRID) [PMID 32460013]; MTF2 (IntAct/BioGRID) [PMID 24981860, 27705803, 33961781]; MYBL2 (BioGRID) [PMID 24981860]; NCBP3 (BioGRID) [PMID 33961781]; NSRP1 (BioGRID) [PMID 33961781]; PHF1 (IntAct/BioGRID) [PMID 23273982, 24981860, 27705803, 33961781]; PHF19 (IntAct/BioGRID) [PMID 24981860, 27705803, 28514442, 33961781]; POLDIP3 (BioGRID) [PMID 33961781]; PPHLN1 (BioGRID) [PMID 33961781]; PRPF38A (BioGRID) [PMID 33961781]; PRPF38B (BioGRID) [PMID 33961781]; PRRC2A (BioGRID) [PMID 33961781]; PWWP2A (BioGRID) [PMID 24981860]; RBBP4 (IntAct/DIP/BioGRID) [PMID 20075857, 24981860, 27705803, 33961781]; RBBP6 (BioGRID) [PMID 33961781].
EZH1 interacts with RBBP7 (IntAct/DIP/BioGRID) [PMID 20075857, 24981860, 27705803, 33961781]; RBM15B (BioGRID) [PMID 33961781]; RBM23 (BioGRID) [PMID 33961781]; RBM27 (BioGRID) [PMID 33961781]; RBMXL1 (BioGRID) [PMID 33961781]; RCCD1 (IntAct/BioGRID) [PMID 24981860]; RIGI (BioGRID) [PMID 32513696]; RP9 (BioGRID) [PMID 33961781]; RPL36AL (BioGRID) [PMID 33961781]; RRP1 (BioGRID) [PMID 33961781]; RRP36 (BioGRID) [PMID 33961781]; SAFB2 (BioGRID) [PMID 33961781]; SAP30 (BioGRID) [PMID 24981860]; SART1 (BioGRID) [PMID 33961781]; SCAF11 (BioGRID) [PMID 33961781]; SFSWAP (BioGRID) [PMID 33961781]; SKIDA1 (IntAct/BioGRID) [PMID 27705803]; SLTM (BioGRID) [PMID 33961781]; SNIP1 (BioGRID) [PMID 33961781]; SNRNP27 (BioGRID) [PMID 33961781]; SNW1 (BioGRID) [PMID 33961781]; SUGP1 (BioGRID) [PMID 33961781]; SUZ12 (IntAct/DIP/BioGRID) [PMID 19026780, 19026781, 20075857, 24457600, 24981860, 27634302 and 4 more]; TJP2 (BioGRID) [PMID 33961781]; TPX2 (BioGRID) [PMID 33961781].
EZH1 interacts with TRIM21 (BioGRID) [PMID 34856418]; VRK3 (BioGRID) [PMID 33961781]; WBP11 (BioGRID) [PMID 33961781]; YY1 (BioGRID) [PMID 33961781]; ZC3H13 (BioGRID) [PMID 33961781]; ZC3H4 (BioGRID) [PMID 33961781]; ZGPAT (BioGRID) [PMID 33961781]; ZMYND11 (BioGRID/HPRD) [PMID 16565076].
EZH1 is in a complex with AEBP2 (IntAct) [PMID 14681455, 33514705, 34680880]; EED (IntAct) [PMID 14681455, 33514705, 34680880, 35800061]; EPOP (IntAct) [PMID 14681455, 33514705, 35800061]; JARID2 (IntAct) [PMID 14681455, 33514705, 34680880]; LCOR (IntAct) [PMID 14681455, 33514705, 35800061]; MTF2 (IntAct) [PMID 14681455, 33514705, 35800061]; PHF1 (IntAct) [PMID 14681455, 33514705, 35800061]; PHF19 (IntAct) [PMID 14681455, 33514705, 35800061]; RBBP4 (IntAct) [PMID 14681455, 33514705, 34680880, 35800061]; RBBP7 (IntAct) [PMID 14681455, 33514705, 34680880, 35800061]; SUZ12 (IntAct) [PMID 14681455, 33514705, 34680880, 35800061].